Organism: Homo sapiens
Source: Gene Ontology annotations
Aspect: cellular component
Evidence codes: IDA direct assay; IMP mutant phenotype

Genes annotated directly (4):
- LITAF (lipopolysaccharide induced TNF factor): located in, IDA PMID:27582497
- RAB21 (RAB21, member RAS oncogene family): located in, IDA PMID:15561770
- RAB5A (RAB5A, member RAS oncogene family): located in, IMP PMID:23382462
- SNX5 (sorting nexin 5): located in, IDA PMID:15561769

GO term: cytoplasmic side of early endosome membrane
The leaflet of the early endosome membrane that faces the cytoplasm, including any protein embedded in, attached to, or peripherally associated with it.
Identifier: GO:0098559
Synonyms: external leaflet of early endosome membrane; external side of early endosome membrane
Parent terms: is a cytoplasmic side of endosome membrane; part of early endosome membrane
